GO term: regulation of anatomical structure morphogenesis
Species: Xenopus laevis
Database: Gene Ontology annotations
Description: Any process that modulates the frequency, rate or extent of anatomical structure morphogenesis.
Identifier: GO:0022603
Synonyms: regulation of morphogenesis
Parent terms: is a regulation of developmental process
Regulates: regulates anatomical structure morphogenesis
Child terms with annotated genes: regulation of gastrulation (3); regulation of mitochondrial fusion (2); regulation of cell morphogenesis (23); regulation of angiogenesis (22); regulation of axonogenesis (4); regulation of morphogenesis of a branching structure (2); regulation of dendritic spine morphogenesis (2); regulation of mitochondrial fission (7); regulation of morphogenesis of an epithelium (3); regulation of animal organ morphogenesis (3); negative regulation of blood vessel morphogenesis (9)
Aspect: biological process
Evidence codes: IEA electronic annotation

Genes annotated directly: acts upstream of or within, IEA (8):
- celsr2.L (cadherin EGF LAG seven-pass G-type receptor 2 L homeolog)
- hgf.L (hepatocyte growth factor L homeolog)
- hgf.S (hepatocyte growth factor S homeolog)
- mul1.L (mitochondrial E3 ubiquitin protein ligase 1 L homeolog)
- robo1.L (roundabout guidance receptor 1 L homeolog)
- robo1.S (roundabout guidance receptor 1 S homeolog)
- robo3.L (roundabout guidance receptor 3 L homeolog)
- robo3.S (roundabout guidance receptor 3 S homeolog)

Further genes annotated to more specific terms (66):
- adgrb2.L (adhesion G protein-coupled receptor B2 L homeolog)
- apln.S (apelin S homeolog)
- aplnr.L (apelin receptor L homeolog)
- aplnr.S (apelin receptor S homeolog)
- btg1.S (B-cell translocation gene 1, anti-proliferative S homeolog)
- cdh2.L (cadherin 2 L homeolog)
- cdk5.L (cyclin-dependent kinase 5 L homeolog)
- cnmd.L (chondromodulin L homeolog)
- cnmd.S (chondromodulin S homeolog)
- dact1.S (dishevelled-binding antagonist of beta-catenin 1 S homeolog)
- efna1.S (ephrin A1 S homeolog)
- ets1.L (v-ets avian erythroblastosis virus E26 oncogene homolog 1 L homeolog)
- ets1.S (v-ets avian erythroblastosis virus E26 oncogene homolog 1 S homeolog)
- fam171a1.L (family with sequence similarity 171 member A1 L homeolog)
- fgf1.L (fibroblast growth factor 1 L homeolog)
- fgf13.L (fibroblast growth factor 13 L homeolog)
- fgf2.L (fibroblast growth factor 2 L homeolog)
- fmnl1.L (formin like 1 L homeolog)
- fmnl2.L (formin like 2 L homeolog)
- fmnl3.S (formin like 3 S homeolog)
- foxi1.L (forkhead box I1 L homeolog)
- gdnf.L (glial cell derived neurotrophic factor L homeolog)
- jup.S (junction plakoglobin S homeolog)
- lhx1.L (LIM homeobox 1 L homeolog)
- lpar1.L (lysophosphatidic acid receptor 1 L homeolog)
- lpar1.S (lysophosphatidic acid receptor 1 S homeolog)
- marchf5.L (membrane associated ring-CH-type finger 5 L homeolog)
- mff.L (mitochondrial fission factor L homeolog)
- mff.S (mitochondrial fission factor S homeolog)
- mief2.S (mitochondrial elongation factor 2 S homeolog)
- mtdh.L (metadherin L homeolog)
- mtdh.S (metadherin S homeolog)
- myo19.S (myosin XIX S homeolog)
- palm.L (paralemmin L homeolog)
- palm.S (paralemmin S homeolog)
- palm2akap2.S (PALM2 and AKAP2 fusion S homeolog)
- palm3.L (paralemmin 3 L homeolog)
- palm3.S (paralemmin 3 S homeolog)
- palmd.L (palmdelphin L homeolog)
- palmd.S (palmdelphin S homeolog)
- plaa.S (phospholipase A2-activating protein S homeolog)
- plxna3.L (plexin A3 L homeolog)
- plxnb1.L (plexin B1 L homeolog)
- plxnb1.S (plexin B1 S homeolog)
- popdc1.L (popeye domain cAMP effector 1 L homeolog)
- popdc1.S (popeye domain cAMP effector 1 S homeolog)
- ralbp1.S (ralA binding protein 1 S homeolog)
- rhou.L (ras homolog family member U L homeolog)
- rhou.S (ras homolog family member U S homeolog)
- rhov.L (ras homolog family member V L homeolog)
- sars1.L (seryl-tRNA synthetase 1 L homeolog)
- sars1.S (seryl-tRNA synthetase 1 S homeolog)
- septin7.L (septin 7 L homeolog)
- serpinf1.L (serpin peptidase inhibitor, clade F (alpha-2 antiplasmin, pigment epithelium derived factor), member 1 L homeolog)
- thbs1.S (thrombospondin 1 S homeolog)
- thbs2.L (thrombospondin 2 L homeolog)
- thbs2.S (thrombospondin 2 S homeolog)
- tmem135.L (transmembrane protein 135 L homeolog)
- vash1.L (vasohibin 1 L homeolog)
- vash2.L (vasohibin 2 L homeolog)
- vash2.S (vasohibin 2 S homeolog)
- wdpcp.L (WD repeat containing planar cell polarity effector L homeolog)
- wnt11.S (Wnt family member 11 S homeolog)
- wnt5b.S (Wnt family member 5B S homeolog)
- yme1l1.L (YME1 like 1 ATPase L homeolog)
- yme1l1.S (YME1 like 1 ATPase S homeolog)
